# sterol 12-alpha-hydroxylase activity

Organism: Sus scrofa
Source: Gene Ontology annotations
Aspect: molecular function
Evidence codes: IBA biological aspect of ancestor; IDA direct assay; IEA electronic annotation; ISS sequence or structural similarity

Catalysis of the reaction: a steroid + reduced [NADPH--hemoprotein reductase] + O2 = a 12-alpha-hydroxysteroid + oxidized [NADPH--hemoprotein reductase]- H2O +H+.

Genes annotated directly (1):
- CYP8B1 (cytochrome P450 family 8 subfamily B member 1): enables, IDA PMID:14643796; IBA; IEA; ISS

Identifier: GO:0008397
Parent terms: is a steroid hydroxylase activity; is a oxidoreductase activity, acting on paired donors, with incorporation or reduction of molecular oxygen, reduced flavin or flavoprotein as one donor, and incorporation of one atom of oxygen
